meiotic recombination checkpoint signaling
Candida parapsilosis CDC317, Gene Ontology annotations

A signaling process that contributes to a meiotic recombination checkpoint, that acts during late prophase I (pachytene) and prevents segregation of homologous chromosomes until recombination is completed, ensuring proper distribution of the genetic material to the gametes.

Identifier: GO:0051598
Synonyms: meiotic recombination checkpoint; pachytene checkpoint; signal transduction involved in meiotic recombination checkpoint
Parent terms: is a meiotic cell cycle checkpoint signaling; is a negative regulation of meiotic nuclear division
Aspect: biological process
Evidence codes: IEA electronic annotation

Genes annotated directly (1):
- MEC1 (protein kinase): acts upstream of or within, IEA
